Organism: Homo sapiens
Source: miEAA, GO Annotations indirect mature

microRNAs (10):
hsa-miR-658, hsa-miR-6086, hsa-miR-6499-3p, hsa-miR-26b-5p, hsa-miR-6807-5p, hsa-miR-6825-5p, hsa-miR-25-5p, hsa-miR-6516-5p, hsa-miR-377-5p, hsa-miR-455-3p

microRNA set: cellular extravasation (GO:0045123)
